GO term: protein binding (part 10 of 22)
Species: Mus musculus
Database: Gene Ontology annotations
Description: Binding to a protein.
Identifier: GO:0005515
Synonyms: protein amino acid binding
Parent terms: is a binding
Child terms with annotated genes: SNARE binding (113); opsonin binding (22); complement binding (26); farnesylated protein binding (1); G-protein alpha-subunit binding (43); fibronectin binding (40); p53 binding (76); opsin binding (5); dystroglycan binding (14); signaling receptor binding (1476); calmodulin binding (125); lamin binding (18); profilin binding (12); beta-catenin binding (115); cytoskeletal protein binding (1001); transcription factor binding (654); Wnt-protein binding (30); growth factor binding (144); enzyme binding (2388); protein domain specific binding (804); cytokine binding (146); clathrin binding (51); cyclin binding (35); hemoglobin binding (10); GTP-dependent protein binding (27); beta-2-microglobulin binding (26); kininogen binding (4); heat shock protein binding (155); translation initiation factor binding (38); G-protein beta-subunit binding (26); G-protein gamma-subunit binding (3); haptoglobin binding (4); ubiquitin-like protein binding (115); copper-dependent protein binding (3); GTPase activating protein binding (21); apolipoprotein binding (18); very-low-density lipoprotein particle binding (5); inhibin binding (5); nodal binding (5); co-receptor binding (12); histone binding (163); identical protein binding (2563); X11-like protein binding (1); ATP-dependent protein binding (12); laminin binding (32); proteoglycan binding (53); angiostatin binding (4); phosphatidylinositol 3-kinase binding (43); insulin binding (5); insulin receptor substrate binding (15); transmembrane transporter binding (179); S100 protein binding (14); bone sialoprotein binding (1); alpha-catenin binding (12); gamma-catenin binding (14); dynein light chain binding (12); dynein heavy chain binding (15); dynein intermediate chain binding (40); TRAIL binding (3); SMAD binding (87)
Aspect: molecular function
Further genes annotated only to more specific terms: 3836
Evidence codes: IDA direct assay; IGI genetic interaction; IMP mutant phenotype; IPI physical interaction; ISS sequence or structural similarity

Genes annotated directly, continued:
- Irf1: enables, IPI with Myd88 PMID:17018642; IPI with UniProtKB:Q15327 PMID:20599664; IPI with UniProtKB:Q13114 PMID:21903422; IPI with UniProtKB:Q14145 PMID:21903422; 2 more
- Irf3: enables, IPI with Jmjd8 PMID:34957483; IPI with Smurf1 PMID:37330913
- Irf4: enables, IPI with Myd88 (has input Myd88) PMID:16236719; IPI with Batf PMID:22983707; IPI with Batf PMID:22992523; IPI with Junb PMID:22992523; 5 more
- Irf5: enables, IPI with Myd88 (has input Myd88) PMID:16236719
- Irf6: enables, IPI with Pparg PMID:28526834
- Irf7: enables, IPI with Myd88 (has input Myd88) PMID:16236719; IPI with UniProtKB:Q60680 PMID:16612387; IPI with Gbp4 (has input Gbp4) PMID:22095711; IPI with Irf7 (has input Nmi) PMID:23956435; 1 more
- Irf8: enables, IPI with Zbtb17 (has input Zbtb17) PMID:18045875; IPI with Senp1 (has input Senp1) PMID:22942423; IPI with Batf PMID:22992524; IPI with Fbxl18 (has input Fbxl18) PMID:25331958; 15 more
- Irf9: enables, IPI with Stat2 PMID:15102471; IPI with Stat2 PMID:20211142; IPI with UniProtKB:Q15327 PMID:20599664
- Irgc: enables, IPI with Cox4i1 PMID:37195149; IPI with Plin2 PMID:37195149
- Irs1: enables, IPI with UniProtKB:Q13625-2 PMID:17965023; IPI with Pik3r1 PMID:18059474; IPI with Pik3r1 PMID:18296638; IPI with Yap1 (occurs in neural stem cell; has input Yap1) PMID:19952108; 6 more
- Irs2: enables, IPI with Sirt1 PMID:17901049; IPI with UniProtKB:P06213-1 PMID:18278056; IPI with Nucleolin PMID:9813005; IPI with Zfp592 PMID:9813005; 1 more
- Irs4: enables, IPI with Socs6 (has input Socs6) PMID:12052866
- Isg15: enables, IPI with Ube2l6 (has input Ube2l6) PMID:15485925; IPI with Usp18 PMID:24533902; IPI with UniProtKB:K9N638-PRO_0000422456 PMID:28438633; IPI with UniProtKB:P0C6U8-PRO_0000338257 PMID:28438633; 5 more
- Isl1: enables, IPI with Rlim (has input Rlim) PMID:10431247; IPI with Jak1 (has input Jak1) PMID:15659653; IPI with Stat3 (has input Stat3) PMID:15659653; IPI with Lhx3 PMID:18583962; 9 more
- Isl2: enables, IPI with Pou4f2 PMID:24643061
- Islr2: enables, IPI with Ntrk1 PMID:19755105; IPI with UniProtKB:P41159 PMID:32822567
- Ist1: enables, IPI with UniProtKB:Q9BY43 PMID:18209100
- Itch: enables, IPI with Ocln (has input Ocln) PMID:11782481; IPI with Ndfip1 (has input Ndfip1) PMID:17137798; IPI with Tax1bp1 PMID:18246070; IPI with Klf10 PMID:18278048; 3 more
- Itfg1: enables, IPI with Bmyc (has input Bmyc) PMID:11591653
- Itga1 (integrin alpha 1): enables, IPI with Npnt (has input Npnt) PMID:11470831; IPI with Npnt (has input Npnt) PMID:11546798; IPI with Sema7a PMID:17377534
- Itga3: enables, IPI with Itgb1 (has input Itgb1) PMID:12904471; IPI with Cd151 PMID:14691142; IPI with Ptprm PMID:14691142; IPI with UniProtKB:P48509 PMID:17716972
- Itga4 (integrin alpha 4): enables, IPI with Lrp12 PMID:37330909
- Itga5: enables, IPI with Itgb3 (has input Itgb3) PMID:12867986; IPI with Fn1 (has input Fn1) PMID:12867986; IPI with Itgb1 (has input Itgb1) PMID:12904471; IPI with UniProtKB:P48509 PMID:17716972; 2 more
- Itga6: enables, IPI with Cd9 PMID:10634791; IPI with Adam9 PMID:10825303; IPI with Itgb1 PMID:15466886; IPI with Itgb4 (has input Itgb4) PMID:16436605; 2 more
- Itga7: enables, IPI with Cib2 (has input Cib2) PMID:18611855; IPI with Swap70 PMID:17403664; IPI with Def6 PMID:17403664
- Itgam (integrin alpha M): enables, IPI with Itgam (has input Cfh) PMID:28228282
- Itgav: enables, IPI with Tm4sf19 PMID:38016540
- Itgb1: enables, IPI with Nmrk2 (has input Nmrk2) PMID:10613898; IPI with Cd9 PMID:10634791; IPI with UniProtKB:P12814 PMID:11223950; IPI with Actn1 PMID:11223950; 18 more
- Itgb1bp1: enables, IPI with Rock1 PMID:16741948
- Itgb1bp2: enables, IPI with Hsp90aa1 PMID:18474241; IPI with Ecd PMID:18474241; IPI with Hsp90aa1 (has input Hsp90aa1) PMID:23184943; IPI with Chordc1 (has input Chordc1) PMID:23184943; 2 more
- Itgb2: enables, IPI with Fermt3 PMID:19234461; IPI with Itgb1, Fcer1g, Cd81, Cd36 PMID:23395392; IPI with Itgb1, Fcer1g, Cd9, Cd36 PMID:23395392
- Itgb3 (integrin beta 3): enables, IPI with Fn1 (has input Fn1) PMID:12867986; IPI with Itga5 (has input Itga5) PMID:12867986; IPI with Fermt3 PMID:18278053; IPI with Comp (has input Comp) PMID:23833236; 4 more
- Itgb4: enables, IPI with Itgb4 (has input Itgb4) PMID:16436605; IPI with Pmp22 (has input Pmp22) PMID:16436605; IPI with Itga6 (has input Itga6) PMID:16436605; IPI with Pmp22 (has input Pmp22) PMID:29315582; 1 more
- Itgb5: enables, IPI with Myo7a PMID:24997346
- Itih1: enables, IPI with Ptx3 (has input Ptx3) PMID:17675295
- Itih4: enables, IPI with Dnajc1 PMID:16271702
- Itk: enables, IPI with Tbx21 PMID:15662016; IPI with Themis PMID:19597499; IPI with UniProtKB:P08487 PMID:19955438
- Itm2b: enables, IPI with Bcl2 (has input Bcl2) PMID:12082633; IPI with Adam7 PMID:20945367
- Itpkc (inositol 1,4,5-trisphosphate 3-kinase C): enables, IPI with Il16 PMID:15102471
- Itpr1: enables, IPI with Trpc2 (has input Trpc2) PMID:10051594; IPI with Calm1 PMID:10620513; IPI with Calm1 PMID:11955285; IPI with Epb41l1 (has input Epb41l1) PMID:12444087; 24 more
- Itpr2: enables, IPI with Stx1b (occurs in brain) PMID:21424589
- Itpr3: enables, IPI with Atp2b1 (has input Atp2b1) PMID:16352659; IPI with Irag2 PMID:20071408; IPI with Akt1 PMID:21030605; IPI with Pml PMID:21030605; 4 more
- Itprip: enables, IPI with Dapk1 (has input Dapk1) PMID:20053891
- Itpripl1: enables, IPI with Cd3e PMID:38614099
- Itsn1: enables, IPI with Arhgap31 (has input Arhgap31) PMID:11744688; IPI with Dennd1a PMID:17182770; IPI with Pik3c2b (has input Pik3c2b) PMID:17875942; IPI with Arhgap31 PMID:21349274; 2 more
- Itsn2: enables, IPI with Ankrd54 (has input Ankrd54) PMID:19064729; IPI with Garem2 PMID:31718706
- Ivns1abp: enables, IPI with Krit1 (has input Krit1) PMID:22970292
- Izumo1: enables, IPI with Ace3 (has input Ace3) PMID:20421979; IPI with Izumo1r PMID:27416963; IPI with UniProtKB:A6ND01 PMID:30517645; IPI with Glipr1l1 PMID:31672133; 2 more
- Izumo1r: enables, IPI with Izumo1 PMID:24739963; IPI with Izumo1 PMID:36394541
- Jade2: enables, IPI with Kdm1a (has input Kdm1a) PMID:25018020
- Jag1: enables, IPI with Notch1 (has input Notch1) PMID:15574878; IPI with Mfap2 PMID:15788413; IPI with Mfap5 PMID:15788413; IPI with Mib1 (has input Mib1) PMID:16000382
- Jag2: enables, IPI with Notch2 PMID:12496659; IPI with Mfap2 PMID:15788413; IPI with Mfap5 PMID:15788413
- Jak1: enables, IPI with Fer (has input Fer) PMID:12738762; IPI with Stat3 (has input Stat3) PMID:15659653; IPI with Isl1 (has input Isl1) PMID:15659653; IPI with Il6st PMID:8272873
- Jak2: enables, IPI with Sh2b2 (has input Sh2b2) PMID:10872802; IPI with UniProtKB:Q5VWK5 PMID:12023369; IPI with Sh2b1 PMID:15121872; IPI with Hes1 PMID:15156153; 12 more
- Jak3 (Janus kinase 3): enables, IPI with Sh2b2 (has input Sh2b2) PMID:10872802
- Jam2: enables, IPI with Jam3 (has input Jam3) PMID:16093349
- Jam3: enables, IPI with Jam2 (has input Jam2) PMID:16093349; IPI with Cxadr (has input Cxadr) PMID:16410001; IPI with Cadm1 (has input Cadm1) PMID:18055550; IPI with Pard3 (has input Pard3) PMID:18055550
- Jarid2: enables, IPI with Nkx2-5 PMID:15542826; IPI with Gata4 PMID:15542826; IPI with Rb1 (has input Rb1) PMID:15870077; IPI with Zkscan17 PMID:17521633; 17 more
- Jdp2: enables, IPI with Atf2 (has input Atf2) PMID:11231009; IPI with Jdp2 (has input Jdp2) PMID:11231009
- Jmjd6: enables, IPI with U2af2 PMID:21300889; IPI with Liat1 PMID:25369936
- Jmjd8: enables, IPI with Pkm PMID:27199445; IPI with Irf3 PMID:34957483
- Jmy: enables, IPI with UniProtKB:Q09472 PMID:10518217; IPI with UniProtKB:Q09472 PMID:11511361; IPI with Ttc5 PMID:11511361
- Jph2: enables, IPI with Cav3 (has input Cav3) PMID:15541368; IPI with UniProtKB:G1U2U3 PMID:19277847
- Jsrp1: enables, IPI with UniProtKB:P07293 PMID:16638807
- Jun: enables, IPI with Mapk8 PMID:10581243; IPI with UniProtKB:P03372 PMID:11477071; IPI with Mafb (has input Mafb) PMID:12798298; IPI with Mapk8 PMID:17255944; 5 more
- Junb (jun B proto-oncogene, AP-1 transcription factor subunit): enables, IPI with UniProtKB:Q9DGW5 PMID:14610205; IPI with Batf PMID:19578362; IPI with UniProtKB:Q15327 PMID:20599664; IPI with Batf PMID:21572431; 4 more
- Jund: enables, IPI with Abraxas2 (has input Abraxas2) PMID:22974638
- Jup: enables, IPI with Cdh1 (has input Cdh1) PMID:12847106; IPI with Dsc1 (has input Dsc1) PMID:12847106; IPI with Dsg1a (has input Dsg1a) PMID:12847106; IPI with Ctnna1 (has input Ctnna1) PMID:14579029; 4 more
- Kalrn: enables, IPI with Mapkapk5 (has input Mapkapk5) PMID:22508986
- Kash5: enables, IPI with Sun1 PMID:22826121; IPI with Sun1 (occurs in chromosome) PMID:22826121
- Kat14: enables, IPI with Wdr5 (has input Wdr5) PMID:19103755; IPI with Kat2a (has input Kat2a) PMID:19103755
- Kat2a: enables, IPI with UniProtKB:Q80YV3 (occurs in nucleus) PMID:16494529; IPI with Cebpb PMID:17301242; IPI with Tada2b (has input Tada2b) PMID:19103755; IPI with Wdr5 (has input Wdr5) PMID:19103755; 10 more
- Kat2b: enables, IPI with Nr4a3 PMID:12709428; IPI with Hnf1b (has input Hnf1b) PMID:15509593; IPI with Myocd (has input Myocd) PMID:15601857; IPI with Hnf1b (has input Hnf1b) PMID:15647252; 5 more
- Kat5: enables, IPI with Pitx2 (has input Pitx2) PMID:12464179; IPI with Atxn1 PMID:17110330; IPI with Sly PMID:19176879; IPI with Gpr50 PMID:21858214; 1 more
- Kat6a: enables, IPI with Spi1 (has input Spi1) PMID:16702405
- Kat8: enables, IPI with Msl1 PMID:17335777; IPI with Nelfcd PMID:17335777
- Katna1: enables, IPI with Katnb1 (has input Katnb1) PMID:16203747; IPI with Ndel1 (has input Ndel1) PMID:16203747; IPI with Katnb1 PMID:22325007; IPI with Katnb1 PMID:28436967
- Katnb1: enables, IPI with Pafah1b1 (has input Pafah1b1) PMID:16203747; IPI with Ndel1 (has input Ndel1) PMID:16203747; IPI with PR:Q9WV86 (has input PR:Q9WV86) PMID:16203747; IPI with UniProtKB:Q9WV86 PMID:22325007; 1 more
- Kcna1: enables, IPI with Cntnap2 PMID:25707359; IPI with Adam11 PMID:26269648
- Kcna2: enables, IPI with Cttn PMID:17959782; IPI with Cntn2 (occurs in neuron; has input Cntn2) PMID:20962216; IPI with Cntnap2 (occurs in spinal cord) PMID:21632923; IPI with Sigmar1 (occurs in plasma membrane) PMID:23332758; 3 more
- Kcna3: enables, IPI with Kcne4 PMID:27802162
- Kcna4 (potassium voltage-gated channel, shaker-related subfamily, member 4): enables, IPI with Dlg4 (occurs in postsynaptic density) PMID:12067714; IPI with Dlg4 (occurs in postsynaptic density) PMID:19455133; IPI with Dlg4 (occurs in postsynaptic density) PMID:28671696
- Kcna5: enables, IPI with Cav3 (occurs in heart; has input Cav3) PMID:15277200; IPI with Dlg1 (occurs in heart; has input Dlg1) PMID:15277200; IPI with Kcne2 (occurs in regular ventricular cardiac myocyte; has input Kcne2) PMID:18603586; IPI with Xirp2 PMID:29306897
- Kcna6: enables, IPI with Cntnap2 PMID:25707359
- Kcnab1: enables, IPI with Kcnd2 (occurs in heart ventricle; has input Kcnd2) PMID:15662035; IPI with Cntnap2 PMID:25707359
- Kcnab2: enables, IPI with Kcnab1 (occurs in heart ventricle; has input Kcnab1) PMID:15662035; IPI with Cntnap2 PMID:25707359
- Kcnab3: enables, IPI with Panx1 PMID:19780818
- Kcnb1: enables, IPI with Amigo1 PMID:22056818; IPI with UniProtKB:P22460 PMID:8576199
- Kcnc1: enables, IPI with Kcnc2 PMID:10531438
- Kcnc2: enables, IPI with Kcnc1 PMID:10531438
- Kcnd2: enables, IPI with Kcnab1 (occurs in heart ventricle; has input Kcnab1) PMID:15662035; IPI with Kif17 PMID:16257958; IPI with Kcne2 PMID:18603586
- Kcnd3: enables, IPI with Kcnab1 (occurs in heart ventricle; has input Kcnab1) PMID:15662035
- Kcne1: enables, IPI with Kcnh3 PMID:19623261
- Kcne2 (potassium voltage-gated channel, Isk-related subfamily, gene 2): enables, IPI with Kcna5 (occurs in regular ventricular cardiac myocyte; has input Kcna5) PMID:18603586; IPI with Kcnd2 (occurs in regular ventricular cardiac myocyte; has input Kcnd2) PMID:18603586; IPI with Kcnq1 PMID:24595108; IPI with Slc5a3 PMID:24595108
- Kcne3: enables, IPI with Kcnh3 PMID:19623261
- Kcne4: enables, IPI with UniProtKB:P15384 PMID:19773357; IPI with UniProtKB:P15384 PMID:27802162; IPI with Kcna3 PMID:27802162; IPI with UniProtKB:P15384 PMID:32370164
- Kcnh3: enables, IPI with Kcne1, Kcne3 PMID:19623261
- Kcnip3: enables, IPI with Cln3 (has input Cln3) PMID:17189291; IPI with Psen2 PMID:30559648
- Kcnj10: enables, IPI with PR:Q61234 (has input PR:Q61234) PMID:15310750; IPI with Sntb2 (has input Sntb2) PMID:15310750; IPI with Sntb1 (has input Sntb1) PMID:15310750; IPI with Patj (has input Patj) PMID:9647694
- Kcnj11: enables, IPI with UniProtKB:O94973 PMID:16902404; IPI with Abcc9 PMID:18001767; IPI with Ank2 PMID:19805355; IPI with Ank2 (occurs in heart left ventricle; has input Ank2) PMID:20610380; 1 more
- Kcnj15: enables, IPI with Patj (has input Patj) PMID:9647694
- Kcnj2: enables, IPI with UniProtKB:P24588 PMID:11287423; IPI with UniProtKB:Q2YHQ3 PMID:12923176; IPI with UniProtKB:Q15700-4 (occurs in cell cortex) PMID:15304517; IPI with UniProtKB:B2RYN6 PMID:21703452
- Kcnj8: enables, IPI with Abcc9 PMID:18001767; IPI with Nlrp3 PMID:28928055
- Kcnk1: enables, IPI with Gng4 PMID:24496152; IPI with Kcnk2 PMID:24496152; IPI with Kcnk9 PMID:30416196
- Kcnk18: enables, IPI with UniProtKB:Q04917 PMID:18397886
- Kcnk2: enables, IPI with Akap5 PMID:17110924; IPI with Sort1 PMID:20405001; IPI with Popdc1 (has input Popdc1) PMID:22354168; IPI with Sptbn4 PMID:24445605; 3 more
- Kcnk3: enables, IPI with Sertm2 PMID:40108405
- Kcnk9: enables, IPI with Kcnk1 PMID:30416196
- Kcnma1: enables, IPI with UniProtKB:O75791 PMID:17065230; IPI with UniProtKB:P46109 PMID:17065230; IPI with UniProtKB:Q14247 PMID:17065230; IPI with Cttn PMID:17065230; 10 more
- Kcnmb1: enables, IPI with Kcnma1 PMID:16549765
- Kcnmb4: enables, IPI with UniProtKB:Q06787 PMID:25561520
- Kcnn2: enables, IPI with Mpp2 PMID:26880549
- Kcnq1: enables, IPI with Kcne2 PMID:24595108; IPI with Slc5a3 PMID:24595108
- Kcnq1ot1: enables, IPI with Dnmt1 (has input Dnmt1) PMID:20573698
- Kcnq2: enables, IPI with Ank3 (occurs in brain) PMID:14762142; IPI with Kcnq3 PMID:24333508; IPI with Iqschfp PMID:27979964
- Kcnq3: enables, IPI with Kcnq2 PMID:24333508
- Kcnt1: enables, IPI with Kcnt2 PMID:29124216
- Kcnt2: enables, IPI with Kcnt1 PMID:29124216
- Kcp: enables, IPI with Bmp7 (has input Bmp7) PMID:15793581
- Kctd10: enables, IPI with Tctn2 (has input Tctn2) PMID:22179047; IPI with Tmem231 (has input Tmem231) PMID:22179047; IPI with B9d2 (has input B9d2) PMID:22179047; IPI with Mks1 (has input Mks1) PMID:22179047; 5 more
- Kctd12: enables, IPI with Gabbr1 (has input Gabbr1) PMID:20400944
- Kctd20: enables, IPI with Akt1 PMID:24156551; IPI with Ppp1ca PMID:24156551; IPI with Ppp2ca PMID:24156551; IPI with Akt2 PMID:24156551; 1 more
- Kctd3: enables, IPI with Hcn3 PMID:23382386
- Kctd5: enables, IPI with Cry1 PMID:27123980
- Kdf1: enables, IPI with UniProtKB:Q60680 (occurs in keratinocyte) PMID:32239614; IPI with Usp7 PMID:32239614
- Kdm1a: enables, IPI with Rnf2 (occurs in nucleus) PMID:17296600; IPI with Ctbp1 (has input Ctbp1) PMID:17392792; IPI with Rbpj (has input Rbpj) PMID:17392792; IPI with Zeb1 (has input Zeb1) PMID:17392792; 17 more
- Kdm1b: enables, IPI with Bap1 PMID:22878500
- Kdm2b: enables, IPI with Rnf2 (occurs in nucleus) PMID:17296600
- Kdm3a: enables, IPI with Mrtfb (has input Mrtfb) PMID:17991879; IPI with Mrtfa (has input Mrtfa) PMID:17991879; IPI with Myocd (has input Myocd) PMID:17991879
- Kdm5a: enables, IPI with Suz12 PMID:20064375; IPI with Clock PMID:21960634; IPI with Hdac1 PMID:21960634; IPI with Bmal1 PMID:21960634
- Kdm5b: enables, IPI with Morf4l1 PMID:21448134
- Kdm6a: enables, IPI with Six4 PMID:20300060; IPI with Smarca4 PMID:21095589; IPI with Pagr1a (has input Pagr1a) PMID:22949634; IPI with PR:P79457 (has input PR:P79457) PMID:23028370; 2 more
- Kdm6b: enables, IPI with Smarcc1, Smarca4, Smarcc2, Tbx21 PMID:21095589
- Kdm8: enables, IPI with Fbxl3 PMID:30500822
- Kdr: enables, IPI with Plxna1 (has input Plxna1) PMID:14977921; IPI with UniProtKB:P09619 PMID:18997771; IPI with Flt4 PMID:20224550; IPI with Tmem204 (has input Tmem204) PMID:20439428; 6 more
- Keap1: enables, IPI with Nfe2l2 (has input Nfe2l2) PMID:12151510; IPI with Nfe2l2 (has input Nfe2l2) PMID:14517290; IPI with Nfe2l2 PMID:15282312; IPI with Nfe2l2 PMID:17903176; 8 more
- Khdc1a: enables, IPI with Cpeb1 (has input Cpeb1) PMID:20668163
- Khdc1b (KH domain containing 1B): enables, IPI with Cpeb1 (has input Cpeb1) PMID:20668163
- Khdc3: enables, IPI with Nlrp5 (occurs in egg cell; has input Nlrp5) PMID:18057100; IPI with Nlrp5 (has input Nlrp5) PMID:18804437; IPI with Nlrp5 PMID:18804437; IPI with Numa1 PMID:25936915; 6 more
- Khdc4: enables, IPI with UniProtKB:Q15637 PMID:26420826
- Khdrbs1 (KH domain containing, RNA binding, signal transduction associated 1): enables, IPI with UniProtKB:P10686 PMID:10077576; IPI with Fyn PMID:10077576; IPI with Grb2 PMID:10077576; IPI with UniProtKB:P45481 (occurs in nucleus) PMID:12496368; 3 more
- Khdrbs2: enables, IPI with UniProtKB:P06241 PMID:10077576; IPI with UniProtKB:P10686 PMID:10077576; IPI with UniProtKB:P19174 PMID:10077576; IPI with UniProtKB:P20936 PMID:10077576; 2 more
- Kif11 (kinesin family member 11): enables, IPI with Fbxo30 PMID:27117404
- Kif13a: enables, IPI with Ap1b1 PMID:11106728; IPI with Zfyve26 PMID:37871017
- Kif17 (kinesin family member 17): enables, IPI with Kcnd2 PMID:16257958; IPI with Piwil1 PMID:16787948; IPI with Tbata PMID:17196196; IPI with Kif3a (occurs in retina; has input Kif3a) PMID:19384852; 3 more
- Kif1a: enables, IPI with Syt11 PMID:30808661
- Kif1b: enables, IPI with Gipc1 (has input Gipc1) PMID:15975910
- Kif20b: enables, IPI with Shtn1 (has input Shtn1) PMID:23864681; IPI with Shtn1 PMID:23864681
- Kif26a: enables, IPI with UniProtKB:P62993 PMID:19914172; IPI with Grb2 PMID:19914172
- Kif26b: enables, IPI with Myh10 PMID:20439720; IPI with Nedd4 (has input Nedd4) PMID:22737231
- Kif27: enables, IPI with Stk36 PMID:19305393
- Kif3a: enables, IPI with Kif3b (has input Kif3b) PMID:12821668; IPI with Cep290 PMID:16632484; IPI with Kifap3 PMID:17825299; IPI with Kif3b PMID:17825299; 11 more
- Kif3b: enables, IPI with Kif3a (has input Kif3a) PMID:12821668; IPI with Ift20 (has input Ift20) PMID:12821668; IPI with Ift20 PMID:12821668; IPI with Cdh2 (occurs in brain; has input Cdh2) PMID:15834408; 9 more
- Kif3c: enables, IPI with Fmr1 (occurs in brain; has input Fmr1) PMID:17881655
- Kif5a: enables, IPI with Kif5c (has input Kif5c) PMID:10964943; IPI with Dtnb PMID:14600269; IPI with Dctn1 PMID:18615096; IPI with UniProtKB:O95197 PMID:21976701; 10 more
- Kif5b: enables, IPI with Kif5c (has input Kif5c) PMID:10964943; IPI with PR:Q9QWT9 (has input PR:Q9QWT9) PMID:17360972; IPI with Dync1i1 PMID:17548833; IPI with Ppp1r42 PMID:19886865; 5 more
- Kif5c: enables, IPI with Klc3 (has input Klc3) PMID:10602484; IPI with Kif5a (has input Kif5a) PMID:10964943; IPI with Kif5b (has input Kif5b) PMID:10964943; IPI with Mapk8ip3 PMID:21750526; 1 more
- Kif7: enables, IPI with Gli3 PMID:19549984; IPI with Dlg5, Smo PMID:25644602; IPI with Gli3 (has input Gli3) PMID:27046536
- Kif9: enables, IPI with Hydin PMID:32072696
- Kifap3: enables, IPI with Cdh2 (occurs in brain; has input Cdh2) PMID:15834408; IPI with Ctnnd1 (occurs in brain; has input Ctnnd1) PMID:15834408; IPI with Ctnnb1 (occurs in brain; has input Ctnnb1) PMID:15834408; IPI with Kif3b (occurs in brain; has input Kif3b) PMID:15834408; 4 more
- Kifc1 (kinesin family member C1): enables, IPI with Nubp1 (has input Nubp1) PMID:16638812; IPI with Nubp2 (has input Nubp2) PMID:16638812; IPI with Kif5b (has input Kif5b) PMID:17360972; IPI with Ppp1r42 PMID:18237440
- Kifc3: enables, IPI with Mad1l1 (occurs in Golgi apparatus) PMID:36357673
- Kirrel1: enables, IPI with Fyn (has input Fyn) PMID:17923684; IPI with UniProtKB:P62994 PMID:17923684; IPI with UniProtKB:Q62844 PMID:17923684; IPI with Nphp1 (has input Nphp1) PMID:20233749
- Kirrel2: enables, IPI with Nphp1 (has input Nphp1) PMID:20233749; IPI with Nphp1 (has input Nphp1) PMID:21306299
- Kirrel3: enables, IPI with Cask (has input Cask) PMID:16874800; IPI with Nphs1 (has input Nphs1) PMID:18752272; IPI with Nphp1 (has input Nphp1) PMID:20233749
- Kiss1: enables, IPI with Kiss1r (has input Kiss1r) PMID:12359743
- Kiss1r (KISS1 receptor): enables, IPI with Kiss1 (has input Kiss1) PMID:12359743
- Kit: enables, IPI with Stap1 (has input Stap1) PMID:10679268; IPI with Sh2b2 (has input Sh2b2) PMID:10872802; IPI with Sh2b3 (has input Sh2b3) PMID:11805142; IPI with Spred2 (has input Spred2) PMID:12646235; 6 more
- Kitl (kit ligand): enables, IPI with Kit (has input Kit) PMID:1698557
- Kl: enables, IPI with Fgfr2 (has input Fgfr2) PMID:16436388; IPI with Fgfr4 (has input Fgfr4) PMID:16436388; IPI with PR:Q61851 (has input PR:Q61851) PMID:16436388; IPI with UniProtKB:P11362-7 PMID:17086194; 10 more
- Klb: enables, IPI with Fgfr1 PMID:17452648; IPI with Fgfr4 PMID:17452648
- Klc1: enables, IPI with Mapk8ip3 PMID:10629060; IPI with Mapk8ip3 PMID:11106729; IPI with Mapk8ip2 PMID:11238452; IPI with Crocc (has input Crocc) PMID:16018997; 6 more
- Klc2: enables, IPI with Mapk8ip3 PMID:11106729; IPI with Crocc (has input Crocc) PMID:16018997; IPI with Syne4 PMID:19164528; IPI with Mapk8ip3 PMID:21750526; 1 more
- Klc3: enables, IPI with Kif5c (has input Kif5c) PMID:11319135; IPI with Crocc (has input Crocc) PMID:16018997; IPI with Syne4 PMID:19164528; IPI with Vdac2 PMID:22561200
- Klf1: enables, IPI with UniProtKB:Q16594 PMID:19251649
- Klf10: enables, IPI with Itch PMID:18278048
- Klf12 (Kruppel-like transcription factor 12): enables, IPI with UniProtKB:Q15327 PMID:20599664
- Klf13: enables, IPI with Tbx5 PMID:28164238
- Klf15: enables, IPI with Mef2a (has input Mef2a) PMID:12097321
- Klf2: enables, IPI with Wwp1 PMID:11375995
- Klf4: enables, IPI with Pou5f1 PMID:19816951; IPI with Sox2 PMID:19816951; IPI with UniProtKB:P27361 PMID:22307056; IPI with Mapk3 PMID:22307056; 8 more
- Klf5: enables, IPI with Rara (has input Rara) PMID:12101409; IPI with UniProtKB:Q969H0 PMID:22307056
- Klf7: enables, IPI with Fbxo38 PMID:14729953
- Klhdc2: enables, IPI with Trip13 (has input Trip13) PMID:11591653
- Klhl10: enables, IPI with Eef1a1 (has input Eef1a1) PMID:21689717
- Klhl14: enables, IPI with Tor1a (occurs in cerebellum; has input Tor1a) PMID:19535332
- Klhl18: enables, IPI with Unc119 PMID:31696965
- Klhl3: enables, IPI with Wnk1 PMID:23576762; IPI with Wnk4 PMID:23576762; IPI with Wnk1 PMID:24821705; IPI with Wnk4 PMID:24821705; 2 more
- Klhl40: enables, IPI with Cul3 (has input Cul3) PMID:24361185; IPI with Neb (has input Neb) PMID:24960163; IPI with Lmod3 (has input Lmod3) PMID:24960163; IPI with Tfdp1 PMID:25940086
- Klra4: enables, IPI with Tyrobp PMID:9647200
- Klra8: enables, IPI with Tyrobp PMID:9647200
- Klrb1: enables, IPI with Clec2h (has input Clec2h) PMID:21409442; IPI with Clec2g (has input Clec2g) PMID:21409442; IPI with Clec2i (has input Clec2i) PMID:21409442
- Klrb1b: enables, IPI with Ptpn6 (has input Ptpn6) PMID:10229823; IPI with Ptpn6 (has input Ptpn6) PMID:10229828; IPI with Clec2d (has input Clec2d) PMID:12858173; IPI with Clec2d (has input Clec2d) PMID:14990792
- Klrb1f: enables, IPI with Clec2i (has input Clec2i) PMID:12858173; IPI with Clec2i (has input Clec2i) PMID:15963483; IPI with Clec2f (has input Clec2f) PMID:21409442; IPI with Clec2g (has input Clec2g) PMID:21409442; 1 more
- Klrk1: enables, IPI with Raet1e (has input Raet1e) PMID:11567106; IPI with H60a (has input H60a) PMID:12645935; IPI with Ulbp1 (has input Ulbp1) PMID:12645935; IPI with Raet1b (has input Raet1b) PMID:12645935; 5 more
- Kmt2a: enables, IPI with Men1 (occurs in fibroblast; has input Men1) PMID:16618927; IPI with Clock PMID:21113167; IPI with Bmal1 PMID:21113167
- Kmt2c: enables, IPI with PR:Q9JL19 (has input PR:Q9JL19) PMID:17021013
- Kmt2d: enables, IPI with PR:Q9JL19 (has input PR:Q9JL19) PMID:17021013
- Kndc1: enables, IPI with 1700009N14Rik (occurs in cerebellum; has input 1700009N14Rik) PMID:17984326; IPI with Map2 (has input Map2) PMID:17984326; IPI with Map2 PMID:17984326; IPI with Map2 PMID:21385318
- Knstrn: enables, IPI with Borcs6 (has input Borcs6) PMID:11591653
- Kpna1: enables, IPI with UniProtKB:O60481 PMID:18716025; IPI with UniProtKB:Q15637 PMID:26420826
- Kpna2: enables, IPI with UniProtKB:P03070 PMID:10764582; IPI with UniProtKB:P06180 PMID:12695505; IPI with Mybbp1a PMID:12941609; IPI with Ifng PMID:18405666; 10 more
- Kpna3: enables, IPI with UniProtKB:Q9JIX5 PMID:11744694
- Kpna4: enables, IPI with Cry2 (has input Cry2) PMID:15689618; IPI with UniProtKB:Q15637 PMID:26420826
- Kpna6: enables, IPI with Cry2 (has input Cry2) PMID:15689618; IPI with UniProtKB:O60481 PMID:18716025
- Kpna7: enables, IPI with Kpnb1 (has input Kpnb1) PMID:20699224
- Kpnb1: enables, IPI with Ran (has input Ran) PMID:11809816; IPI with Kpna2 (has input Kpna2) PMID:15719015; IPI with Gata1 (has input Gata1) PMID:17548362; IPI with Gata4 (has input Gata4) PMID:17548362; 6 more
- Kras: enables, IPI with UniProtKB:P04049 PMID:17229891; IPI with Rassf6 PMID:17404571; IPI with UniProtKB:P04049 PMID:19164755; IPI with Egfr PMID:22975374; 1 more
- Kremen2: enables, IPI with Dkk1 (has input Dkk1) PMID:16126904; IPI with UniProtKB:Q96DZ1 PMID:16531414
- Krit1 (KRIT1, ankyrin repeat containing): enables, IPI with UniProtKB:Q15036 PMID:16712798; IPI with UniProtKB:Q9ULI3 PMID:19151727; IPI with Ccm2 (has input Ccm2) PMID:22898778; IPI with Ccm2l (has input Ccm2l) PMID:22898778; 1 more
- Krt1: enables, IPI with Krt14 PMID:11408584; IPI with Krt10 PMID:24940650; IPI with Plec PMID:24940650
- Krt10: enables, IPI with UniProtKB:Q60680-1 PMID:15102471; IPI with Krt1 PMID:24940650; IPI with Plec PMID:24940650
- Krt13: enables, IPI with Krt7 (has input Krt7) PMID:11591653
- Krt14: enables, IPI with Krt1 PMID:11408584; IPI with Tradd PMID:16702408; IPI with Eppk1 PMID:18285451; IPI with Krt15 PMID:24940650; 4 more
- Krt15 (keratin 15): enables, IPI with Krt14 PMID:24940650; IPI with Plec PMID:24940650
- Krt16: enables, IPI with Tradd PMID:16702408
- Krt17: enables, IPI with Tnf PMID:16702408; IPI with Tradd PMID:16702408; IPI with Sfn PMID:16710422; IPI with Sfn (occurs in cytoplasm) PMID:16710422
- Krt18: enables, IPI with Tnfrsf1b (has input Tnfrsf1b) PMID:10747083; IPI with Ltbr (has input Ltbr) PMID:10747083; IPI with Krt8 PMID:24940650; IPI with Plec PMID:24940650; 1 more
- Krt19: enables, IPI with Pls1 (occurs in enterocyte; has input Pls1) PMID:19321664
- Krt20: enables, IPI with Krt8 PMID:12857878
- Krt25: enables, IPI with Krt7 (has input Krt7) PMID:11591653
- Krt33a: enables, IPI with Krt5 (has input PR:Q9CRS6) PMID:11591653
- Krt5: enables, IPI with UniProtKB:P27628 PMID:11063033; IPI with Krt33a (has input Krt33a) PMID:11591653; IPI with Amelx PMID:12657653; IPI with Eppk1 PMID:18285451; 2 more
- Krt6a (keratin 6A): enables, IPI with Myh9 PMID:30389720
- Krt6b (keratin 6B): enables, IPI with Myh9 PMID:30389720
- Krt7: enables, IPI with Krt13 (has input Krt13) PMID:11591653; IPI with Krt25 (has input Krt25) PMID:11591653
- Krt8: enables, IPI with Ltbr (has input Ltbr) PMID:10747083; IPI with Krt20 PMID:12857878; IPI with Krt18 PMID:24940650; IPI with Plec PMID:24940650; 1 more
- Krtap13-22: enables, IPI with Plscr2 (has input Plscr2) PMID:11591653
- Krtap4-2: enables, IPI with Lce1g (has input Lce1g) PMID:11591653; IPI with Lce1a2 (has input Lce1a2) PMID:11591653
- Krtap4-6: enables, IPI with Lce1f PMID:11591653; IPI with Crct1 PMID:11591653
- Ksr1 (kinase suppressor of ras 1): enables, IPI with UniProtKB:P27448 PMID:12941695; IPI with UniProtKB:P15531 PMID:15684389; IPI with UniProtKB:P15056 PMID:22510884; IPI with UniProtKB:Q86Y07-1 PMID:22752157; 1 more
- Ksr2: enables, IPI with Ppp3ca (has input Ppp3ca) PMID:19560418
- Kxd1: enables, IPI with Bloc1s1 PMID:22554196; IPI with Dtnbp1 PMID:22554196
- L1cam: enables, IPI with Cd24a (has input Cd24a) PMID:11283023; IPI with Ptprz1 (has input Ptprz1) PMID:12700241; IPI with Ptk2 PMID:18464795; IPI with Pxn PMID:18464795; 5 more
- L1td1: enables, IPI with UniProtKB:C0HMG8 PMID:41298451
- L3mbtl2: enables, IPI with Hdac1 (has input Hdac1) PMID:22770845; IPI with Pou5f1 (has input Pou5f1) PMID:22770845; IPI with Rbbp4 (has input Rbbp4) PMID:22770845; IPI with Rbbp7 (has input Rbbp7) PMID:22770845; 3 more
- L3mbtl3: enables, IPI with Rnf2 (has input Rnf2) PMID:15889154; IPI with Rbpj PMID:29030483; IPI with Sox2 PMID:30442713; IPI with Dcaf5 PMID:30442713; 1 more
- Lag3: enables, IPI with UniProtKB:Q08830 PMID:30580966; IPI with Fgl1 PMID:30580966
- Lalba: enables, IPI with UniProtKB:P08037 PMID:11419947; IPI with UniProtKB:P08037 PMID:11485999; IPI with UniProtKB:P08037 PMID:11916963; IPI with UniProtKB:P08037 PMID:12927542; 3 more
- Lama1: enables, IPI with Dag1 (has input Dag1) PMID:11798066; IPI with UniProtKB:O18738 PMID:16709410; IPI with Tinagl1 (has input Tinagl1) PMID:19587330; IPI with Saa1 (has input Saa1) PMID:8995276; 2 more
- Lama2: enables, IPI with Dag1 PMID:24722207
- Lama5 (laminin, alpha 5): enables, IPI with PR:P02468 (has input PR:P02468) PMID:12743034; IPI with Lamb1 (has input Lamb1) PMID:12743034
- Lamb1: enables, IPI with PR:P02468 (has input PR:P02468) PMID:12743034; IPI with Lama5 (has input Lama5) PMID:12743034; IPI with UniProtKB:P02468 PMID:21311558; IPI with Itgb1 PMID:34427057; 2 more
- Lamc1: enables, IPI with Nid2 (has input Nid2) PMID:12243745; IPI with PR:P02468 (has input PR:P02468) PMID:12743034; IPI with Lama5 (has input Lama5) PMID:12743034; IPI with Nid1 PMID:12931195; 4 more
- Lamc2: enables, IPI with Nid1 (has input Nid1) PMID:11733994; IPI with Fbln2 (has input Fbln2) PMID:11733994
- Lamp1: enables, IPI with Amelx PMID:16674683; IPI with UniProtKB:Q9NP78 PMID:21194361
- Lamp2: enables, IPI with UniProtKB:Q9NP78 PMID:21194361; IPI with Sidt2 PMID:27046251; IPI with Rab7, Rufy4 PMID:38744829
- Lamtor1: enables, IPI with Lamtor3 PMID:19177150; IPI with Lamtor2 PMID:19177150; IPI with Iqgap1 (has input Iqgap1) PMID:24841562; IPI with Pip4p1 PMID:29644770
- Lamtor2: enables, IPI with Lamtor3 PMID:15263099; IPI with UniProtKB:Q6P791 PMID:19177150; IPI with Lamtor1 PMID:19177150
- Lamtor3: enables, IPI with Lamtor2 PMID:15263099; IPI with UniProtKB:Q6P791 PMID:19177150; IPI with Lamtor1 PMID:19177150; IPI with Iqgap1 (occurs in late endosome; has input Iqgap1) PMID:24841562
- Laptm5: enables, IPI with Cd247 PMID:18619870
- Large1: enables, IPI with UniProtKB:Q28685 PMID:15210115; IPI with Gria1 PMID:29915039; IPI with UniProtKB:P23819 PMID:29915039; IPI with Gria4 PMID:29915039
- Larp6: enables, IPI with Cask (has input Cask) PMID:19096764; IPI with PR:P20067 (has input PR:P20067) PMID:19096764; IPI with Id3 (has input Id3) PMID:19096764; IPI with Id2 (has input Id2) PMID:19096764; 1 more
- Lasp1: enables, IPI with Vasp (has input Vasp) PMID:15465019; IPI with Zyx (has input Zyx) PMID:15465019; IPI with Lpp (has input Lpp) PMID:15465019; IPI with Ankrd54 (has input Ankrd54) PMID:19064729
